Organism: Homo sapiens
Source: Enrichr library DepMap CRISPR GeneDependency CellLines 2023
Set type: genes whose CRISPR knockout reduces the fitness of a cancer cell line
Resource: https://depmap.org/

Genes (330):
AARS2, ABRAXAS1, ACTR1B, ADAMTS4, ADAT2, ADAT3, ADSS2, AIFM1, AKIRIN1, ALG5, AMBRA1, AMFR, ANKRD17, ANKRD31, ANKRD49, ARHGAP27, ARHGEF5, ARHGEF7, ARID1A, ARMC5, ATIC, ATP13A1, ATXN10, B3GAT3, BAP1,
BCAN, BHLHE41, BIRC6, BRD7, C18ORF21, C1QBP, C1QTNF4, CA5A, CACNA1G, CAD, CAMKK2, CBLL1, CCDC93, CCS, CDC42EP2, CDK6, CENPF, CEP55, CEP97, CEPT1, CERS2, CHKA, CHST4, CHST8, CIRSR,
CIT, CITED4, CLCC1, CLK2, CNOT9, CNTROB, COASY, COMMD8, COPS9, COXFA4L2, CPAMD8, CRK, CROCC, CRYGD, CUL2, DCPS, DDX1, DEF8, DEFB129, DLGAP5, DMRTB1, DNAJB12, DPY19L2, DRG2, EFR3A,
EIF3L, EIF4E2, ELF2, EMC4, ENO1, EPOP, FAF2, FAHD1, FAM50A, FAM89B, FBXO41, FERMT1, FIBIN, FIS1, FKBP1A, FKBP9, FLII, FOXO3B, FPGS, GAB1, GADD45GIP1, GCSH, GDF1, GET1, GFM1,
GGCX, GGN, GOLGA6L6, GOLGA8R, GSDMD, H2AC25, H3C3, H3C4, H4C7, HLA-C, HNRNPA1, HOXC5, HRAS, HSD17B10, HSD17B12, ICE2, IFITM2, IL11, IL36A, ILK, IMPDH2, INS, INTS10, INTS13, INTS14,
ITGAV, JMJD6, KCNJ9, KDM8, KIF14, KIF15, KIF2C, KLF1, KMT2D, KRAS, KRTAP10-1, KRTAP10-9, KRTAP4-3, LACTB, LAGE3, LARP1, LARP4, LARS2, LENG8, LRRC37A2, LRRC71, MARCHF5, MCPH1, MDK, MEAF6,
MED23, MED24, MEMO1, METTL17, MIB1, MICOS10, MIOS, MKRN1, MLX, MOK, MRE11, MRPL11, MRPL14, MRPL16, MRPL17, MRPL19, MRPL20, MRPL28, MRPL40, MRPL58, MRPS18B, MRPS35, MRPS6, MRPS9, MT1G,
MT1X, MT2A, MTHFD1, MTR, MUC20, MYB, MYBL2, MYO1H, MZF1, NAF1, NAMPT, NCKAP1, NCOA4, NDE1, NEMF, NFE2L3, NFKBIE, NGRN, NPB, NR2C2AP, NSMCE1, NSMCE2, NUDT16L1, NUDT17, NUP35,
NUTM2A, OR10C1, OR4C46, OR4K1, OR6B3, PABIR1, PCM1, PDCD5, PDCD6, PDCD6IP, PEAR1, PEX1, PEX6, PFAS, PI4KB, PIK3CA, PIK3R1, PIK3R4, PINX1, POLR1G, PPP4R3A, PRDM10, PRKRIP1, PRPF39, PRRC2A,
PSMG1, PSRC1, PTDSS1, PTH2, PTK2, PTOV1, PXN, PYURF, RAB10, RAB11A, RAB6A, RABL2A, RANBP1, RARS2, RASL10A, REXO2, RFC1, RFWD3, RGPD4, RHEX, RHOA, RHOF, RILP, RIPOR3, RPIA,
RPL41, RPRD1B, RPUSD4, RRAGA, RRAGC, RSAD1, RTRAF, SACK1H, SCG5, SCNM1, SETD5, SETDB1, SGCE, SGO2, SIVA1, SLC25A26, SLC25A38, SLC25A5, SMS, SPAG5, SRC, SSBP1, STEEP1, STX4, SULT1A1,
SVBP, TACC3, TCERG1, TCF7, TEAD3, TEAD4, TEN1, TEPSIN, TGFBR1, THAP12, THEM5, TIMM17A, TKT, TLN1, TMX2, TNFRSF8, TOX4, TP63, TRIM28, TRIM46, TRIM49D1, TRIM9, TRIP13, TRMT1, TRMT10A,
TRMT61A, TTC7A, TUBE1, TUSC2, TXNRD1, UAP1, UBA5, UBA6, UBE2H, UBE2J2, UBR5, UCN, UFM1, UGP2, USE1, USP18, UXS1, VPS45, VPS53, VPS54, VTI1B, WDR59, WDTC1, XRCC2, ZBTB7A,
ZDHHC11, ZDHHC8, ZFP36L2, ZNF143, ZNRD2

Set: UM-UC-5
